Organism: Homo sapiens
Source: Enrichr
Each entry lists genes mapped to variants associated with a trait.

CLDN2, MORC4, PRSS2, PRSS1, TBC1D8B, RIPPLY1 (PANCREATITIS)
LMNB1, CLRN3, CTC1, TCIM, ODAPH (PARKINSONS DISEASE (MOTOR AND COGNITION))
CNTNAP4, PDE3A, ALPL, CBLN2, NR2F2, QPCT, SLCO1C1, MAP2K6 (RESPONSE TO TNF-ALPHA INHIBITORS IN RHEUMATOID ARTHRITIS)
ESRRG, ADCY2, FBXO15, KAT2B, SLC16A9, SLIT1, GLI3, RAB4A (MEAN ARTERIAL PRESSURE (ALCOHOL CONSUMPTION INTERACTION))
CLNK, TRIM29, PCDH10, CASZ1, SEMA3C, PABPC4L, MICALL2 (RESISTANCE TO ANTIHYPERTENSIVE TREATMENT IN HYPERTENSION)
ENTREP2, GRM5, APBA2, GABRG3, OCA2, MFSD12, HERC2 (SKIN PIGMENTATION (CONDITIONED ON RS1426654 AND RS35397))
CBFA2T3, GPR31, RIC8B, DCLK2, N4BP1, CCR6, CBLN1 (SOCIAL AUTISTIC-LIKE TRAITS)
SNX31, CDH23, RGS20, ATP6V1H, RORA, LRRC4C (CEREBROSPINAL FLUID BETA-SITE APP CLEAVING ENZYME LEVELS)
ADD2, TGFA, IRAK3, TTPA, TET2 (RESPONSE TO ESKETAMINE IN TREATMENT RESISTANT DEPRESSION)
MAD1L1, ZKSCAN2, ARHGEF28, HS3ST4, MME, GPR149 (VAGINAL MICROBIOME COMPOSITION (SHANNON DIVERSITY INDEX))
CYP24A1, DHCR7, NADSYN1, CYP2R1, AMDHD1, GC (VITAMIN D LEVELS (DIETARY VITAMIN D INTAKE INTERACTION))
PHLDA1, BMPER, COL13A1, CSNK1G3, SEMA3C, TMEFF2, WBP4, CHN2 (CSF TRYPTOPHAN CONCENTRATION IN TUBERCULOUS MENINGITIS)
TMEM121B, GPR20, UHMK1, ZNF254, FCHO2 (DISCORDANCE IN EMOTIONAL PROBLEMS IN MONOZYGOTIC TWINS)
ST8SIA6, MAML2, DGKB, ELMO1, NCOA3, LMBRD2, IL15 (RESPONSE TO TREATMENT FOR ACUTE LYMPHOBLASTIC LEUKEMIA)
CPS1, PSPH, CBS, ALDH1L1, GNMT (PLASMA HOMOCYSTEINE LEVELS (POST-METHIONINE LOAD TEST))
GABBR1, SLC9A9, FAM3C, MC4R, DACH1, WNT16, ACTR3B (ULNA AND RADIUS BONE MINERAL DENSITY)
RMI2, ABCA13, PRM2, TNFSF4, TMEM123, ARID1B, PALLD (VEIN GRAFT STENOSIS IN CORONARY ARTERY BYPASS GRAFTING)
PDE3B, DHCR7, CYP2R1, GC, KIF4B, HTR2A (SERUM 25-HYDROXYVITAMIN D LEVELS)
FBLN7, SCAPER, LRRC32, PSORS1C2, ALDH1B1, ZBTB12, QRSL1, NWD2 (CLOSTRIDIOIDES DIFFICLE INFECTION IN ANTIBIOTICS-USERS)
MGAM, MGAM2, SI, SLC5A1, SLC5A10 (1,5-ANHYDROGLUCITOL LEVELS)
VEGFA, NT5C2, ATXN2, SLC22A3, TOMM40 (BODY MASS INDEX AND CORONARY ARTERY DISEASE (PAIRWISE))
SLC24A3, DGKG, NT5C2, ERVMER34-1, RASL11B (RESPONSE TO CITALOPRAM OR ESCITALOPRAM AND DEPRESSION)
DCC, PRRX2, DOCK10, CRTC3, CYYR1 (RESPONSE TO EXERCISE (TRIGLYCERIDE LEVEL INTERACTION))
CRACR2A, FARP1, CACNA2D1, LTBP3, ST8SIA1, FDFT1, COL13A1, EHBP1L1 (NON-ALCOHOLIC FATTY LIVER DISEASE HISTOLOGY (LOBULAR))
PDE1A, IFNLR1, LILRB4, AKAP13, PDE3A, NBAS, RARS1 (RESPONSE TO PLATINUM-BASED CHEMOTHERAPY (CARBOPLATIN))
ST3GAL1, CHL1, B4GALT6, PTPRT, SCLT1 (PROBLEMATIC ALCOHOL USE IN TRAUMA-EXPOSED INDIVIDUALS)
RIMBP2, WRN, ECHS1, TLK2, NRDE2, CYP51A1, C1QTNF5 (LIFESPAN)
ST6GALNAC3, IL2RA, NOL10, BAZ1A, TUBB3, HTR7 (LIVER FIBROGENESIS (ALPHA SMOOTH MUSCLE ACTIN LEVELS))
RBM22, SMIM3, IRGM, SYNPO, MYOZ3, DCTN4, ZNF300, NDST1 (CHOLANGIOCARCINOMA IN PRIMARY SCLEROSING CHOLANGITIS)
MEGF10, TNIK, SLC1A1, SPATA6L, CNTNAP5, PCDH7, NBEA (RESPONSE TO ANTIPSYCHOTIC TREATMENT IN SCHIZOPHRENIA)
KCNQ2, ALS2, TMEM14A, DMKN, ANO3, SPAM1, TMEM18, PRTFDC1 (PERCEIVED INTENSITY OF NEOHESPERIDIN DIHYDROCHALCONE)
CEP89, ECE1, GPR78, IL6, RP1, APOE (LONGEVITY (AGE GREATER THAN90TH SURVIVAL PERCENTILE))
SMARCB1, SYNGR1, DERL3, MGAT3, IKZF1, ST6GAL1, TAB1 (IGG DISIALYLATION PHENOTYPES (MULTIVARIATE ANALYSIS))
CDC14C, ERBB4, SNX16, ABCA13, MAFB, ARSA, CXCL12 (QT INTERVAL (AMBIENT PARTICULATE MATTER INTERACTION))
TTC28, ERBB4, DENND1A, ZBTB16, MYO10 (POLYCYSTIC OVARY SYNDROME (ADJUSTED FOR AGE AND BMI))
PLXNC1, CELF4, PLEKHM1, ELAVL2, PRAG1, MSRA, XKR6 (REMISSION AFTER SSRI TREATMENT IN MDD OR NEUROTICISM)
ALMS1, S100A10, NAT8, THEM4, SLC7A9 (URINARY METABOLITE RATIOS IN CHRONIC KIDNEY DISEASE)
LPA, CHRNA5, CDKN2B, CDKN2A, MC2R, APOE (PARENTAL LONGEVITY (BOTH PARENTS IN TOP 10 PERCENT))
NME9, YAP1, SLC44A5, ABCA1, BIRC3 (WHOLE-BRAIN VOLUME (ALZHEIMERS DISEASE INTERACTION))
LRRTM4, PDSS2, TRIM27, MRC1, MECOM (CHILDHOOD AND EARLY ADOLESCENCE AGGRESSIVE BEHAVIOR)

Collection: GWAS Catalog 2025
